# Diffuse palmoplantar hyperkeratosis

Organism: Homo sapiens
Source: Human Phenotype Ontology gene annotations

Diffuse abnormal thickening of the skin on the palms and soles.

Genes with this phenotype in their diseases (10):
- AQP5 (aquaporin 5): palmoplantar keratoderma, Bothnian type (OMIM:600231); Diffuse palmoplantar keratoderma, Bothnian type (ORPHA:2337, very frequent)
- JUP (junction plakoglobin): Naxos disease (OMIM:601214, 1/1)
- KLHL24 (kelch like family member 24): epidermolysis bullosa simplex 6, generalized, with scarring and hair loss (OMIM:617294, 15/15)
- KLK11 (kallikrein related peptidase 11): ichthyosis with erythrokeratoderma (OMIM:620507, 1/1)
- KRT1 (keratin 1): Ichthyosis hystrix of Curth-Macklin (ORPHA:79503, very frequent); KRT1-related diffuse nonepidermolytic keratoderma (ORPHA:530838, very frequent); Epidermolytic palmoplantar keratoderma (ORPHA:2199, frequent)
- KRT16 (keratin 16): Epidermolytic palmoplantar keratoderma (ORPHA:2199, frequent)
- KRT9 (keratin 9): Epidermolytic palmoplantar keratoderma (ORPHA:2199, frequent)
- RHBDF2 (rhomboid 5 homolog 2): palmoplantar keratoderma-esophageal carcinoma syndrome (OMIM:148500)
- SLURP1 (secreted LY6/PLAUR domain containing 1): Mal de Meleda (ORPHA:87503, frequent)
- SNAP29 (synaptosome associated protein 29): CEDNIK syndrome (ORPHA:66631, very frequent)

Identifier: HP:0007447
Synonyms: Diffuse palmoplantar keratoderma; Hyperkeratosis, diffuse palmoplantar
Parent terms: is a Palmoplantar hyperkeratosis
